Organism: Homo sapiens
Source: Rat Genome Database disease ontology annotations
Evidence codes: IAGP association of genotype and phenotype; ISO sequence orthology

Genes annotated directly (1):
- ERCC6 (ERCC excision repair 6, chromatin remodeling factor): IAGP from ClinVar; IAGP from OMIM; IAGP from ClinVar PMID:10196384; 10 more

Disease: Cockayne syndrome B
A Cockayne syndrome that is characterized by severe physical and mental retardation, microcephaly, progressive neurologic and retinal degeneration, skeletal abnormalities, gait defects, and sun sensitivity with no increased frequency of cancer, and that has material basis in homozygous or compound heterozygous mutation in the gene encoding the group 6 excision repair cross-complementing protein on chromosome 10q11.
Identifier: DOID:0080908
Synonyms: Cockayne syndrome 2; COCKAYNE SYNDROME TYPE 2; Cockayne syndrome type B; Cockayne syndrome type II; CSB; group B Cockayne syndrome
Parent terms: is a Cockayne syndrome
